Organism: Homo sapiens
Source: singleCellBase
Tissue: Kidney

Markers, PMID 30846463 (3):
- PECAM1 (platelet and endothelial cell adhesion molecule 1)
- GFRA1 (GDNF family receptor alpha 1)
- GATA3 (GATA binding protein 3)

Markers, PMID 31896769 (1):
UMOD

Markers, PMID 31896769 (1):
XK

Markers, PMID 32754283 (2):
DEFB1, UMOD

Markers, PMID 32754283 (1):
UMOD

Markers, PMID 30858339 (3):
IRX1, SLC12A1, POU3F3

Cell type: Distal tubule cells, Kidney
Subtypes: Distal tubule & loop of henle
Papers: Kidney micro-organoids in suspension culture as a scalable source of Human pluripotent stem cell-derived kidney cells | Single-cell RNA sequencing of Human kidney | Single-cell analysis reveals immune landscape in kidneys of patients with chronic transplant rejection | Reporter_based fate mapping in Human kidney organoids confirms nephron lineage relationships and reveals synchronous nephron formation
